Organism: Homo sapiens
Source: Harmonizome dataset GeneRIF Biological Term Annotations
Set type: biological term
Association: gene-biological term associations from literature-supported statements describing functions of genes
Measurement: association by literature curation

Genes (2):
- AS3MT (arsenite methyltransferase)
- HEMK2 (HemK methyltransferase 2, ETF1 glutamine and histone H4 lysine)

Gene set: n6amt1
N-6 adenine-specific DNA methyltransferase 1 (putative). This gene encodes an N(6)-adenine-specific DNA methyltransferase. The encoded enzyme may be involved in the methylation of release factor I during translation termination. This enzyme is also involved in converting the arsenic metabolite monomethylarsonous acid to the less toxic dimethylarsonic acid. Alternative splicing pf this gene results in multiple transcript variants. A related pseudogene has been identified on chromosome 11. [provided by RefSeq, Jul 2014] (NCBI Entrez Gene Database, 29104)
